PMC10495754__F1
Homo sapiens, Harmonizome dataset PFOCR Pathway Figure Associations 2024

RIPK3-CaMKII-mPTP signaling pathway (Pathway Figure Optical Character Recognition, )

Study: PMC10495754
Link: https://pfocr.wikipathways.org/figures/PMC10495754__F1.html
Set type: pathway
Association: protein-pathway associations extracted from figures in published literature
Measurement: association by literature curation

Genes (12):
- FADD (Fas associated via death domain)
- GLUD1 (glutamate dehydrogenase 1)
- GLUL (glutamate-ammonia ligase)
- MCU (mitochondrial calcium uniporter)
- MLKL (mixed lineage kinase domain like pseudokinase)
- PYGL (glycogen phosphorylase L)
- RIPK1 (receptor interacting serine/threonine kinase 1)
- RIPK2 (receptor interacting serine/threonine kinase 2)
- RIPK3 (receptor interacting serine/threonine kinase 3)
- RYR2 (ryanodine receptor 2)
- TRADD (TNFRSF1A associated via death domain)
- TRAF2 (TNF receptor associated factor 2)
